Organism: Homo sapiens
Source: ChEA3 tissue library, colon
Content: genes co-expressed with the factor in samples of this tissue

Co-expressed genes (300):
SUPT16H, CKAP5, CCT6A, DDX21, XRCC5, BAZ1B, DHX9, USP1, SET, DCLRE1A, IPO7, ZNF367, KIF11, NUP160, XRN2, NUP205, WDHD1, IPO5, CSE1L, ABCE1, DBF4, TOPBP1, NCAPD3, DCTN4, UTP18,
TNPO3, RACGAP1, THAP12, RRP1B, XPO5, CBFB, RRN3, CKAP2, PHKA1, NCAPG2, MSH2, NOC3L, SLC39A6, DLGAP5, CENPF, ZNF770, CAPRIN1, KDM1A, EIF3E, POLR1B, CDCA7L, PDS5A, XPO1, TMPO, SRSF1,
PPAT, IARS1, TXLNG, WDR43, PTPN11, RFC1, POLR2B, DHX40, MCM6, CCT2, SMC3, PLK4, MTHFD2, GTF3C3, ETF1, GMPS, EIF4B, BUB1, ARHGAP11A, NCAPG, CDK1, UBA2, TRIM37, PRC1, LRPPRC,
EIF2S1, RBBP8, UNG, TXNRD3, SLBP, PUS7, MCM3, SOCS7, MATR3, AHCTF1, NEMP1, KIF4A, NUP133, CDC7, CSNK2A1, ARPP19, CCT4, RPL6, EPOP, PBK, TSN, ZMYM1, GEMIN5, FBXO45, WDR75,
MAK16, ANLN, RRM1, RBAK, ICE1, MCM2, SERBP1, WDR36, CDCA4, NAA15, MCM4, SMARCAD1, XPOT, TRIT1, CCT8, MAD2L1, UBFD1, ALKBH8, DNA2, CUL1, PCGF6, CDC25A, ZNF670, CFAP97, CBX3,
SNW1, NCAPD2, TTK, KIF14, TFAM, BCLAF1, DEPDC1B, SMARCC1, FAM169A, RYK, NUDT21, DESI2, UTP14A, NAA50, ATMIN, UBE3C, RAD23B, EXO1, HAUS6, ERCC6L, IMPDH2, BUB1B, RAN, NUSAP1, NUP50,
CDCA2, NEDD1, NUCKS1, EIF3D, ABCF2, GTF3C4, METAP2, PPP1R8, POLR2M, EEF1B2, RPL7, TMX2P1, UHMK1, RPL4, RSL1D1, CEP55, AASDHPPT, FZD6, C4orf46, GRSF1, CAMSAP1, CEBPZ, RBM12, PFN2, EXOC5,
MCTS2, SUZ12, HSPD1, PGAM5, SMG8, DNM1L, ZFP1, SAPCD2, ANAPC1, RFWD3, CBX8, STT3B, MCMBP, WDR3, ECT2, CCT7, CHEK1, RP11-598P20.3, RP11-155G14.5, EIF2A, CPNE3, WDCP, DBIL5P, RPA1, LMBR1,
LRRC58, MTREX, KIF2C, CENPE, TTC27, TOMM70, CENPA, CDC6, CUL4A, SSRP1, ZNF286A, GTF2H3, CCT5, ST13, THNSL1, ILF2, VMA21, AIF1L, ATP6V1E2, KPNB1, DEK, TCP1, FYTTD1, PRPF4, HNRNPR,
TRAP1, NOP14, PARP1, CHD4, YME1L1, CAND1, HMMR, EIF3A, RPL22L1, TOP2A, STARD7, TFDP1, NKRF, KNL1, SMC4, BIRC5, PLEKHA8, RPL12, BRD7, GART, RSL24D1, NCBP1, KLHL23, U2SURP, GTPBP4,
STOX1, TASOR2, NPM1, DPY19L1, ZC3H15, VRK1, GATC, TNPO1, RIOK1, ELP1, LMNB2, DDIAS, OSBPL3, BLM, CCT3, SELENOI, API5, RBM27, UHRF1, RPL26, PSAT1, DNAJC9, TGS1, QSOX2, ASPM,
GLO1, RPE, BAG5, POLR1F, EIF1AX, MSANTD4, CBX2, IARS2, RPS6, TYW3, PSIP1, JADE3, UBA6, NAT10, TEX10, WDR5, TMED8, FAM199X, MIS18A, KIF23, YEATS4, LANCL1, TSR1, SF3B3, RPF2

Transcription factor: ZNF146 (zinc finger protein 146)
